Diagnostic Techniques, Cardiovascular
Homo sapiens, DisGeNET, all sources

UMLS: C0011904
Class: Diagnostic Procedure

Score 0.1 to 0.3 (6):
- GRID1 (glutamate ionotropic receptor delta type subunit 1)
- NCAM1 (neural cell adhesion molecule 1)
- SLIT2 (slit guidance ligand 2)
- STN1 (STN1 subunit of CST complex)
- SLC35F1 (solute carrier family 35 member F1)
- TMEM232 (transmembrane protein 232)
